GO term: tetrahydrofolylpolyglutamate synthase activity
Species: Saccharomyces cerevisiae S288C
Database: Gene Ontology annotations
Description: Catalysis of the reaction: ATP + tetrahydrofolyl-(Glu)(n) + L-glutamate = ADP + phosphate + tetrahydrofolyl-(Glu)(n+1).
Identifier: GO:0004326
Synonyms: folylpolyglutamate synthase activity
Parent terms: is a acid-amino acid ligase activity
Aspect: molecular function
Evidence codes: IBA biological aspect of ancestor; IDA direct assay; IEA electronic annotation; RCA reviewed computational analysis

Genes annotated directly (3):
- RMA1 (putative tetrahydrofolate synthase): enables, IEA; IBA
- MET7 (tetrahydrofolate synthase): enables, IDA PMID:10775416; IEA; IBA; RCA (part of L-threonine metabolic process; occurs in cytosol; has input 5-methyltetrahydrofolate; has input L-glutamate(1-); has input ATP(4-)); 7 more
- FOL3 (dihydrofolate synthase): enables, IEA; IBA
